microRNA set: SMIM8
Species: Homo sapiens
Database: miEAA, NPInter mature

microRNAs (1):
hsa-miR-125b-5p
